# TSC1-TSC2 complex binding

Organism: Sus scrofa
Source: Gene Ontology annotations
Aspect: molecular function
Evidence codes: IBA biological aspect of ancestor

Binding to a TSC1-TSC2 complex.

Genes annotated directly (1):
- TBC1D7 (TBC1 domain family member 7): enables, IBA

Identifier: GO:0062078
Synonyms: tuberin sclerosis complex binding; tuberin-hamartin complex binding
Parent terms: is a protein-containing complex binding
